# PAX8 (paired box 8)

Organism: Homo sapiens
Source: ChEA3 tissue library, fibroblast
Content: genes co-expressed with the factor in samples of this tissue

Co-expressed genes (300):
CATSPERH, TAF10, ABL2, RP11-315D16.2, CIMIP2A, MT-ND6, AL928654.7, MXD3, FAM149B1, GS1-393G12.13, EXT1, MEAK7, MTND6P4, MT-ND5, RIN1, OR4F14P, ROCK2, ARHGAP10, CFLAR, SRPK2P1, NPB, FAM110A, RP11-432F4.2, PTPN11, CCDC74BP1,
RP11-114M1.3, ARPC5L, GPR62, RP11-47I22.4, RRAGC, MRNIP, CAMK2N1, GSK3B, RP11-193I22.2, RP11-54D18.4, PCSK7, SPINK9, DEGS2, PIPSL, PHYKPL, GDNF, CCDC107, WDFY2, LRRFIP2, CNTD1, SUPT4H1, RPL35A, RP11-674E16.1, RPS26, HOXC9,
APBB1IP, SEC62, KLHL21, MTND6P22, RP11-451H23.1, UPF3AP3, TNF, SERTAD2, LSMEM2, RAD9A, GGNBP2, SAMD4A, AAK1, EIF5B, ATP2A1, FEZ2, KCNH7, FSCN3, MAVS, TYRO3P, RP11-561B11.2, GPR17, METTL21A, ZBTB7A, EIF2S2P4,
CMTM7, MBD2, CD72, MARCKSL1P1, IER5, PAQR4, LGR5, BTBD18, MKI67P1, ORC6, PLEKHO1, RPL10AP5, ALKAL1, TREH, ITFG2, RP11-85L21.5, NOTCH2NLA, BRICD5, SLC25A39P1, TOLLIP, TMPPE, TMEM184A, NONOP2, RP11-341D18.2, RP11-175I17.6,
AGBL5, HSPE1P2, NEDD4, DDTL, NEDD4L, NPRL3, RP11-286N22.8, TRIOBP, NUTF2P5, RBMS2, HEBP2, RP11-574K11.27, TMEM212, AC013470.6, FAM241A, RP5-1046G13.2, ADI1, RP1-37E16.12, RPL23AP95, PLP2, SMURF2, CLEC2B, C8orf82, FIP1L1, KCMF1,
ANKLE2, MTDH, RNF115, P2RY11, CLN5, KPNA5, MICAL3, KRT18P46, RP13-672B3.5, USP36, SSH1, HLA-DQA1, CHRNE, SH3KBP1, WTIP, STAB1, XXBAC-BCX105D18.9, DDX54, WDPCP, CHCHD3P2, SNX22, POMC, PCDHGC4, FGF14, SRRM1P3,
GCSAM, MIPOL1, RMND5B, ZHX3, MTND5P11, YIPF2, SNAP29, MAMDC4, KB-1027C11.4, RP11-365O16.1, RP11-635N19.2, RP11-713H12.2, RTEL1-TNFRSF6B, BOLA2, SULT1B1, RP4-569D19.5, AP1M1, RP11-392A14.9, RPL23AP17, HNRNPKP5, NFAT5, PURA, ATP5PBP2, RNASE8, SIX6,
ATP9B, TAOK3, NDUFAF3, MTND5P19, CCBE1, RP11-98J23.1, CFAP54, RP11-160C18.2, RP11-632K20.6, RP11-1084J3.3, UBBP3, PEAK1, BEST1, PDHA1P1, LILRB3, PLD4, FTO, LRRC4, URGCP, UQCC2, UBE2I, CIDEB, POU1F1, TUBB3P2, DENND3,
AP3B2, RP11-603B24.1, RPL7AP73, SFT2D2, KCNMA1, RPL12P40, HSPA8P20, EIF2S2, FUZ, DENND2C, CYSLTR1, RP11-791G16.4, WWP1P1, DGAT1, ARHGEF28, C15orf40, RP11-309L24.6, FRK, CTD-2036J7.1, RP11-1099M24.7, HNRNPA1P54, TMEM178B, LTO1, PLCB4, RP11-445J14.1,
NUS1P3, AC004159.1, AK3P5, KRTAP2-3, HNRNPA1P66, REL, RPL12P43, CDC42EP3P1, CTD-2013N17.1, ADAMTSL3, SMAGP, PBX3, MYH2, NFKB1, SLAIN2, EIF4A1P13, SRGAP1, TBC1D8B, WDR45BP1, C17orf67, CLIP1, ZNF839, SGIP1, TBX3, RNF39,
KIAA1328, POLR1G, CTBP2P6, LHX3, MAPKAP1, SLC2A3P4, ANXA11, B3GNT4, NFIC, HIGD1AP2, EME1, AC007192.4, MTCO2P12, SLFNL1, POLR3H, RP11-345J4.5, MUC6, SEC14L2, GTF2H5, THRSP, IFITM10, PLTP, KANK1, LL0XNC01-131B10.2, AC007283.4,
SNRNP35, RP11-3L10.3, CCDC174, RP11-131M6.1, GPAT4, CCDC92, BTBD8, DOCK10, RPSAP52, KRT18P26, RABEPK, RP11-136F16.2, SCFD2, CCDC59, TREX2, RALY, FMNL3, CAPN12, NBPF1, OR2A25, ASB3, AC004980.7, KLF7, RPL18AP16, MESD
